# PMC3145766-pone.0022856.s007.xlsx-Down-reg-overrep-bp-BINGO-Unnamed 138

Organism: Homo sapiens
Source: Enrichr library Rummagene signatures
Set type: gene sets mined from supplementary tables of open-access papers
Resource: https://rummagene.com/

Labelled down (11):
- AVEN (apoptosis and caspase activation inhibitor)
- CTSK (cathepsin K)
- EIF4EBP2 (eukaryotic translation initiation factor 4E binding protein 2)
- FBL (fibrillarin rRNA 2'-O-methyltransferase)
- FERMT2 (FERM domain containing kindlin 2)
- JADE3 (jade family PHD finger 3)
- NME4 (NME/NM23 nucleoside diphosphate kinase 4)
- NT5DC1 (5'-nucleotidase domain containing 1)
- SLC16A5 (solute carrier family 16 member 5)
- SREK1 (splicing regulatory glutamic acid and lysine rich protein 1)
- TBC1D4 (TBC1 domain family member 4)

Study: PMC3145766
